ZNF561 (zinc finger protein 561)
Homo sapiens, ChEA3 tissue library, liver

Content: genes co-expressed with the factor in samples of this tissue

Co-expressed genes (300):
AP1G1, USO1, RSPRY1, IREB2, POLI, WDR11, UBE4A, DPY19L3, FBXO11, ZNF146, MYSM1, SECISBP2L, SCAF8, NPHP3, ZC3H7A, DYNC1LI2, TMEM131, PRPF39, MAN2A1, FRS2, MIER3, SEC23IP, SMARCAD1, MED23, ATMIN,
FBXO38, LIG4, UBA6, RMP64, ZNF84, KLHL9, TTC3, OTUD3, ZNF621, ZNF329, PRDM10, SPCS3, COPB1, TM9SF3, ZFP28, PUM2, EXOC1, FEM1B, OCRL, CUL3, ZKSCAN8, RBPJ, NR2C2, ZDHHC17, PRRC1,
RALGAPB, SOS1, SLC30A6, SEC31A, RELCH, RGPD6, ENTPD4, USP45, ZFP30, STAM2, ZBTB6, ZNF334, AFF4, ZSCAN29, TTC17, EPG5, SEC24D, ZNF254, GXYLT1, MIB1, HNRNPDL, ZNF841, LATS1, TMEM87B, ZZZ3,
PIKFYVE, RASA1, WDFY3, ZNF558, TNKS2, EDA2R, OTUD4, PPP1R21, ZNF160, ZMYM2, USP53, TIAL1, ZMYM4, KDM5B, VPS54, TENT2, MFSD8, TCF12, SNX19, DDX6, AKAP11, MTMR9, LTN1, OGA, ZSCAN12,
DNAJC10, CLOCK, ZNF823, DCAF17, TSPYL5, MBTPS1, ZNF224, LEMD3, MFN1, MEX3C, SKIC3, TRIP12, SENP6, TRAPPC11, QKI, RNMT, USP25, ZMAT3, UBE4B, TSC1, ECPAS, CEP95, SMAD5, TIA1, VEZT,
ZNF518B, CNTN3, ANKRD17, NT5C2, CAPRIN2, BMPR2, ZNF197, SMARCA5, DMXL1, USP46, PRR14L, ZNF140, PTAR1, CCNT2, ZNF510, ZNF667, ZDHHC21, ZNF776, ZFP62, SLC30A7, XPO4, RRM2B, USP34, COG6, ZBTB11,
SNX14, FOXJ3, KIAA0753, ZNF528, CAND1, ADAM10, DICER1, PIK3C2A, SCYL2, PCYT1A, HEATR5B, TUT4, SUPT20H, POLR2B, ARCN1, FKTN, MTX3, BTBD7, PJA2, PGM3, IBTK, GTF2I, RAB3GAP1, TMX3, MAP4K3,
PAPOLA, SCARB2, SF3B1, COPS2, HOOK3, WASHC4, SRSF11, APPBP2, MALT1, SPAG9, RP11-488L18.4, ZSCAN23, KPNA1, MARF1, MDM2, RNF111, DYRK1A, G3BP2, TNKS, SMIM17, RABEP1, ADNP, CTNND1, ZNF304, MSANTD4,
APAF1, ANKRD50, SUCO, ADAM17, NCKAP1, ZNF225, ATP13A3, TRIM23, DLG1, YME1L1, SPATA18, PKN2, DNAAF9, GJA1, ETAA1, SP3, CDK8, GSK3B, RBM5, RAD51AP2, RPS6KB1, BTAF1, PPP4R1, BLTP1, UBP1,
CTPS2, ZNF204P, MCFD2, ZNF354C, ZMYM1, ZRANB2, RBM26, SIKE1, ZNF597, JRKL, ZBTB41, ZNF419, ARFGEF1, DHX32, ZNF260, GTF2IP4, LNPEP, ZNF532, CASD1, FBXW2, RUFY3, ZFX, ZNF737, CCNJ, UBFD1,
RBAK, TSLIG2, ATG2B, RP11-266L9.3, MAP9, NFYA, TBC1D19, TDG, HNRNPA1P59, YTHDC1, ZFP91, NCBP3, DDX52, IKZF4, TUBGCP5, KIAA0232, IPO8, ERLIN2, AFDN, ZNF638, GOLGA6L9, PPP3CB, MSANTD2, DIS3, BFAR,
CCDC39, ZNF607, PRP4K, DOCK1, CCDC93, SCMH1, EXTL2, AFF1, UTP14C, ZC3H11A, YTHDC2, PAFAH1B1, CEP120, ZNF449, RANBP6, ZNF700, CMTM4, TASOR2, UBXN4, NSD1, FERRY3, LNPK, DDX17, PIGN, TTC14
